recycling endosome lumen
Mus musculus, Gene Ontology annotations

The volume enclosed by the membranes of a recycling endosome.

Identifier: GO:0034777
Parent terms: is a endosome lumen; part of recycling endosome
Aspect: cellular component
Evidence codes: ISO sequence orthology; ISS sequence or structural similarity

Genes annotated directly (1):
- Pdlim4 (PDZ and LIM domain 4): located in, ISS; ISO
